GO term: procollagen glucosyltransferase activity
Species: Mus musculus
Database: Gene Ontology annotations
Description: Catalysis of the reaction: UDP-glucose + 5-(D-galactosyloxy)-L-lysine-procollagen = UDP + 1,2-D-glucosyl-5-D-(galactosyloxy)-L-lysine-procollagen.
Identifier: GO:0033823
Parent terms: is a glucosyltransferase activity; is a catalytic activity, acting on a protein
Aspect: molecular function
Evidence codes: EXP inferred from experiment; IBA biological aspect of ancestor; IDA direct assay; IEA electronic annotation; ISO sequence orthology

Genes annotated directly (1):
- Plod3 (procollagen-lysine, 2-oxoglutarate 5-dioxygenase 3): enables, IDA PMID:16447251; IDA PMID:16467571; EXP PMID:21220425; IDA PMID:27435297; 3 more
